# L-cysteine desulfurase complex

Organism: Aspergillus nidulans FGSC A4
Source: Gene Ontology annotations
Aspect: cellular component
Evidence codes: IBA biological aspect of ancestor; IEA electronic annotation

A protein complex capable of cysteine desulfurase activity decomposing L-cysteine to L-alanine and sulfur. It belongs to a ubiquitous family of pyridoxal 5-phosphate (PLP)-dependent enzymes.

Genes annotated directly (2):
- ANIA_02508 (cysteine desulfurase): part of, IEA
- ANIA_10584 (LYR motif-containing protein): part of, IBA

Further genes annotated to more specific terms (1):
acpA

Identifier: GO:1990221
Parent terms: is a sulfurtransferase complex
Child terms with annotated genes: mitochondrial [2Fe-2S] assembly complex (1)
